# Periodontitis

Organism: Homo sapiens
Source: miEAA, HMDD precursor

microRNAs (28):
hsa-mir-181b-1 hsa-let-7c hsa-mir-146a hsa-mir-30a hsa-let-7a-2 hsa-mir-155 hsa-let-7b hsa-mir-301a hsa-mir-200b hsa-mir-100 hsa-mir-302a hsa-mir-19b-1 hsa-mir-19b-2 hsa-mir-23a hsa-mir-495 hsa-let-7a-3 hsa-mir-126 hsa-mir-548a-2 hsa-mir-130a hsa-mir-21 hsa-mir-548a-1 hsa-let-7a-5p hsa-mir-17 hsa-mir-548a-3 hsa-mir-543
hsa-mir-181b-2 hsa-let-7a-1 hsa-mir-520d
